Cell type: VendC_15, allen brain
Species: Homo sapiens
Database: Human Reference Atlas ASCT+B tables
Located in: brain
Organ: allen brain
References: Siletti, Kimberly et al. 2022. "Transcriptomic diversity of cell types across the adult human brain." bioRxiv. https://doi.org/10.1101/2022.10.12.511898; https://doi.org/10.1101/2022.10.12.511898

Gene markers (3):
ABCG2 HMCN1 MECOM
